Organism: Schizosaccharomyces pombe
Source: PomBase single-locus phenotype annotations

Genes whose perturbation gives this phenotype (1):
- dhc1 (dynein heavy chain, minus-end directed microtubule motor Dhc1): dhc1delta (deletion, microscopy) PMID:10855500

Phenotype: normal duration of meiotic interphase
A cell cycle phenotype in the duration of meiotic interphase, which begins after cytokinesis and ends when meiotic prophase begins, is normal (i.e. indistinguishable from wild type).
Identifier: FYPO:0003834
Parent terms: is a normal cell cycle phase
